# SNAPC4 (small nuclear RNA activating complex polypeptide 4)

Organism: Homo sapiens
Source: GTRD 20.06
Method: at least one ChIP-seq meta-cluster of the factor in the promoter, -1000 to +100 bp from the transcription start site

Bound genes (163):
AC004232.1, AC005856.1, AC008443.4, AC117490.2, AC245014.3, ACP6, ACTR10, ADAM5, ADGB, AGBL5, AGBL5-AS1, AHR, AL137802.2, AL355075.4, AL360012.1, AL513542.1, BCL3, BLOC1S2, BX284668.6, C5orf24, CBLN3, CCDC107, CCDC80, CCL14, CD163,
CLASP1, CRLS1, CSTF2, CTBP2, CTSB, DBNDD2, DNAJA1, EHD1, ENSG00000146147, ENSG00000206828, ENSG00000224331, ENSG00000230021, ENSG00000230140, ENSG00000232815, ENSG00000233396, ENSG00000250666, ENSG00000257288, ENSG00000268750, ENSG00000275784, ENSG00000279277, ENSG00000279431, ENSG00000279602, ENSG00000280449, ENSG00000282501, EP300,
ERCC1, ERICH3, FASTK, FUS, FUZ, GHET1, GPAM, GPRIN2, GRIN1, GSTA4, KHNYN, KIF16B, KRTAP5-6, LINC00869, LINC01015, LMOD1, LNX1-AS1, LOC101928392, LOC124904154, LOC124904634, MAF1, MAX-AS1, MBL1P, MED16, MIR342,
MIR4477B, MIR5087, MT-CO2, MT-TA, MT-TC, MT-TD, MT-TN, MT-TP, MT-TY, MTCO3P12, NUCB2, NWD1, PARN, PARP2, PDE4DIPP6, PDZD7, PHC3, POLDIP3, POLM, POLRMT, POLRMTP2, PRAG1, PVT1, RFKP2, RMRP,
RN7SK, RNA5SP280, RNU1-1, RNU1-2, RNU11, RNU12, RNU2-2, RNU2-63P, RNU4-1, RNU4-2, RNU4ATAC, RNU5A-1, RNU5A-8P, RNU5B-1, RNU5D-1, RNU5E-1, RNU5E-4P, RNU5E-6P, RNU5F-1, RNU6-1, RNU6-2, RNU6-8, RNU6-9, RNU6ATAC, RNVU1-14,
RNVU1-2, RNVU1-21, RNVU1-22, RNVU1-26, RNVU1-27, RNVU1-28, RNVU1-2A, RNVU1-3, RNVU1-31, RNVU1-6, RNY1, RNY3, RNY4, RPPH1, SAV1, SBK1, SH3TC1, SLC25A12, SLCO3A1, SMG9, SNORD118, SNORD13, SREBF2, TACC2, TGFB3,
TMEM259, TSN, TTI2, UNC13D, UTP11, VPS39, WBP2P1, WDR74, WDR97, Y_RNA, Z93241.1, ZNF587B, ZNF75A
